# Alzheimer's disease 3

Organism: Mus musculus
Source: Rat Genome Database disease ontology annotations
Evidence codes: IAGP association of genotype and phenotype; ISO sequence orthology

An Alzheimer's disease that has material basis in mutation in the presenilin-1 gene (PSEN1) on chromosome 14q24.

Genes annotated directly (3):
- Apoe (apolipoprotein E): ISO from OMIM; ISO from ClinVar PMID:10432380
- Kif5c (kinesin family member 5C): ISO PMID:24569455
- Psen1 (presenilin 1): IAGP from MouseDO; ISO from OMIM; ISO from ClinVar PMID:10090481; 2 more

Identifier: DOID:0110042
Synonyms: AD3; Alzheimer disease 3; Alzheimer disease 3, early-onset; Alzheimer disease familial 3; Alzheimer disease, familial, type 3; Alzheimer disease, type 3
Parent terms: is a autosomal dominant disease; is a Alzheimer's disease
Child terms with annotated genes: Alzheimer's Disease, Familial, 3, with Spastic Paraparesis (2)
